# Arachidonic acid metabolism

Organism: Homo sapiens
Source: miEAA, KEGG mature

microRNAs (651):
hsa-let-7a-5p, hsa-let-7b-5p, hsa-let-7c-5p, hsa-let-7e-5p, hsa-miR-101-3p, hsa-miR-103a-3p, hsa-miR-106a-3p, hsa-miR-106a-5p, hsa-miR-106b-5p, hsa-miR-107, hsa-miR-10a-5p, hsa-miR-10b-3p, hsa-miR-10b-5p, hsa-miR-1178-3p, hsa-miR-1180-5p, hsa-miR-1197, hsa-miR-1199-5p, hsa-miR-1200, hsa-miR-1207-3p, hsa-miR-1207-5p, hsa-miR-122-5p, hsa-miR-1224-3p, hsa-miR-1225-3p, hsa-miR-1228-3p, hsa-miR-1233-3p,
hsa-miR-1234-3p, hsa-miR-1236-3p, hsa-miR-124-3p, hsa-miR-1247-3p, hsa-miR-1247-5p, hsa-miR-1249-5p, hsa-miR-1250-3p, hsa-miR-1253, hsa-miR-125a-5p, hsa-miR-125b-5p, hsa-miR-1262, hsa-miR-1267, hsa-miR-1270, hsa-miR-1272, hsa-miR-128-3p, hsa-miR-1285-3p, hsa-miR-1288-5p, hsa-miR-129-5p, hsa-miR-1292-5p, hsa-miR-1293, hsa-miR-1296-3p, hsa-miR-1303, hsa-miR-1304-3p, hsa-miR-1305, hsa-miR-1306-5p,
hsa-miR-130a-3p, hsa-miR-130b-3p, hsa-miR-130b-5p, hsa-miR-132-3p, hsa-miR-1321, hsa-miR-133a-3p, hsa-miR-137-3p, hsa-miR-139-3p, hsa-miR-140-3p, hsa-miR-143-3p, hsa-miR-144-3p, hsa-miR-145-5p, hsa-miR-1468-3p, hsa-miR-146a-5p, hsa-miR-146b-3p, hsa-miR-146b-5p, hsa-miR-1470, hsa-miR-147a, hsa-miR-148a-3p, hsa-miR-148b-3p, hsa-miR-149-3p, hsa-miR-150-5p, hsa-miR-152-3p, hsa-miR-153-5p, hsa-miR-154-5p,
hsa-miR-155-5p, hsa-miR-15a-5p, hsa-miR-16-5p, hsa-miR-17-5p, hsa-miR-181a-5p, hsa-miR-181b-5p, hsa-miR-181c-5p, hsa-miR-181d-5p, hsa-miR-1827, hsa-miR-183-5p, hsa-miR-185-5p, hsa-miR-186-3p, hsa-miR-186-5p, hsa-miR-188-5p, hsa-miR-18a-3p, hsa-miR-18a-5p, hsa-miR-18b-5p, hsa-miR-1908-5p, hsa-miR-1909-3p, hsa-miR-1909-5p, hsa-miR-190a-3p, hsa-miR-1910-3p, hsa-miR-1910-5p, hsa-miR-1913, hsa-miR-1914-3p,
hsa-miR-1915-3p, hsa-miR-192-3p, hsa-miR-192-5p, hsa-miR-193b-3p, hsa-miR-193b-5p, hsa-miR-194-3p, hsa-miR-195-5p, hsa-miR-196a-3p, hsa-miR-199a-3p, hsa-miR-199a-5p, hsa-miR-19a-3p, hsa-miR-19b-3p, hsa-miR-203a-3p, hsa-miR-203b-5p, hsa-miR-204-5p, hsa-miR-20a-3p, hsa-miR-20a-5p, hsa-miR-20b-5p, hsa-miR-21-3p, hsa-miR-21-5p, hsa-miR-211-3p, hsa-miR-2110, hsa-miR-2114-5p, hsa-miR-2115-3p, hsa-miR-2115-5p,
hsa-miR-2116-3p, hsa-miR-2116-5p, hsa-miR-216a-3p, hsa-miR-216a-5p, hsa-miR-219b-3p, hsa-miR-223-5p, hsa-miR-2276-5p, hsa-miR-2355-5p, hsa-miR-24-3p, hsa-miR-2467-3p, hsa-miR-25-3p, hsa-miR-25-5p, hsa-miR-26a-5p, hsa-miR-26b-3p, hsa-miR-26b-5p, hsa-miR-27a-3p, hsa-miR-27b-3p, hsa-miR-28-3p, hsa-miR-29a-3p, hsa-miR-29b-3p, hsa-miR-29c-3p, hsa-miR-301a-3p, hsa-miR-301b-3p, hsa-miR-302a-3p, hsa-miR-302b-3p,
hsa-miR-302c-3p, hsa-miR-302d-3p, hsa-miR-302e, hsa-miR-302f, hsa-miR-3074-5p, hsa-miR-30a-3p, hsa-miR-30a-5p, hsa-miR-30d-3p, hsa-miR-30e-3p, hsa-miR-3117-5p, hsa-miR-3120-3p, hsa-miR-3120-5p, hsa-miR-3121-5p, hsa-miR-3124-3p, hsa-miR-3125, hsa-miR-3127-3p, hsa-miR-3131, hsa-miR-3135b, hsa-miR-3150b-3p, hsa-miR-3157-3p, hsa-miR-3157-5p, hsa-miR-3160-5p, hsa-miR-3161, hsa-miR-3166, hsa-miR-3170,
hsa-miR-3173-3p, hsa-miR-3173-5p, hsa-miR-3174, hsa-miR-3178, hsa-miR-3180-5p, hsa-miR-3187-3p, hsa-miR-3187-5p, hsa-miR-3188, hsa-miR-3190-5p, hsa-miR-32-5p, hsa-miR-323a-3p, hsa-miR-324-3p, hsa-miR-326, hsa-miR-331-3p, hsa-miR-335-3p, hsa-miR-335-5p, hsa-miR-338-3p, hsa-miR-339-5p, hsa-miR-340-3p, hsa-miR-342-3p, hsa-miR-345-5p, hsa-miR-346, hsa-miR-34a-5p, hsa-miR-34b-3p, hsa-miR-34c-5p,
hsa-miR-3606-3p, hsa-miR-3606-5p, hsa-miR-3612, hsa-miR-3613-3p, hsa-miR-363-3p, hsa-miR-363-5p, hsa-miR-3651, hsa-miR-3652, hsa-miR-3655, hsa-miR-3662, hsa-miR-3664-3p, hsa-miR-3664-5p, hsa-miR-3666, hsa-miR-3667-3p, hsa-miR-3668, hsa-miR-367-3p, hsa-miR-367-5p, hsa-miR-3672, hsa-miR-3675-3p, hsa-miR-3681-3p, hsa-miR-3689d, hsa-miR-3692-3p, hsa-miR-371a-5p, hsa-miR-371b-5p, hsa-miR-372-3p,
hsa-miR-372-5p, hsa-miR-373-3p, hsa-miR-373-5p, hsa-miR-375-3p, hsa-miR-377-5p, hsa-miR-378a-5p, hsa-miR-379-3p, hsa-miR-383-3p, hsa-miR-383-5p, hsa-miR-3912-5p, hsa-miR-3914, hsa-miR-3916, hsa-miR-3926, hsa-miR-3929, hsa-miR-4252, hsa-miR-4256, hsa-miR-4257, hsa-miR-4262, hsa-miR-4270, hsa-miR-4271, hsa-miR-4281, hsa-miR-4282, hsa-miR-4284, hsa-miR-4287, hsa-miR-4288,
hsa-miR-4289, hsa-miR-4293, hsa-miR-4295, hsa-miR-4306, hsa-miR-4310, hsa-miR-4319, hsa-miR-4324, hsa-miR-4325, hsa-miR-4328, hsa-miR-4421, hsa-miR-4423-5p, hsa-miR-4428, hsa-miR-4430, hsa-miR-4432, hsa-miR-4433a-5p, hsa-miR-4433b-5p, hsa-miR-4434, hsa-miR-4435, hsa-miR-4436a, hsa-miR-4438, hsa-miR-4441, hsa-miR-4446-3p, hsa-miR-4447, hsa-miR-4449, hsa-miR-4469,
hsa-miR-4471, hsa-miR-4472, hsa-miR-4474-3p, hsa-miR-4476, hsa-miR-4478, hsa-miR-4481, hsa-miR-4483, hsa-miR-4486, hsa-miR-449a, hsa-miR-449b-5p, hsa-miR-449c-5p, hsa-miR-4505, hsa-miR-4508, hsa-miR-450a-1-3p, hsa-miR-4514, hsa-miR-4516, hsa-miR-4519, hsa-miR-451b, hsa-miR-4522, hsa-miR-4524a-3p, hsa-miR-4537, hsa-miR-454-3p, hsa-miR-455-3p, hsa-miR-4639-3p, hsa-miR-4644,
hsa-miR-4649-3p, hsa-miR-4651, hsa-miR-4659a-3p, hsa-miR-4659b-3p, hsa-miR-4661-5p, hsa-miR-4662a-5p, hsa-miR-4663, hsa-miR-4667-3p, hsa-miR-4668-3p, hsa-miR-4675, hsa-miR-4683, hsa-miR-4684-5p, hsa-miR-4685-3p, hsa-miR-4685-5p, hsa-miR-4691-3p, hsa-miR-4692, hsa-miR-4695-5p, hsa-miR-4696, hsa-miR-4698, hsa-miR-4700-3p, hsa-miR-4701-3p, hsa-miR-4701-5p, hsa-miR-4707-5p, hsa-miR-4709-3p, hsa-miR-4709-5p,
hsa-miR-4711-3p, hsa-miR-4711-5p, hsa-miR-4721, hsa-miR-4722-5p, hsa-miR-4725-3p, hsa-miR-4726-3p, hsa-miR-4728-5p, hsa-miR-4731-5p, hsa-miR-4732-5p, hsa-miR-4735-3p, hsa-miR-4736, hsa-miR-4738-3p, hsa-miR-4739, hsa-miR-4741, hsa-miR-4742-3p, hsa-miR-4742-5p, hsa-miR-4743-3p, hsa-miR-4745-5p, hsa-miR-4747-3p, hsa-miR-4747-5p, hsa-miR-4750-3p, hsa-miR-4753-3p, hsa-miR-4755-3p, hsa-miR-4756-5p, hsa-miR-4762-3p,
hsa-miR-4763-3p, hsa-miR-4768-3p, hsa-miR-4768-5p, hsa-miR-4772-3p, hsa-miR-4772-5p, hsa-miR-4778-5p, hsa-miR-4781-5p, hsa-miR-4784, hsa-miR-4786-5p, hsa-miR-4787-5p, hsa-miR-4793-3p, hsa-miR-4793-5p, hsa-miR-4797-5p, hsa-miR-484, hsa-miR-485-5p, hsa-miR-486-3p, hsa-miR-486-5p, hsa-miR-488-3p, hsa-miR-488-5p, hsa-miR-496, hsa-miR-497-3p, hsa-miR-498-5p, hsa-miR-5000-3p, hsa-miR-5007-5p, hsa-miR-500a-3p,
hsa-miR-500a-5p, hsa-miR-501-5p, hsa-miR-5010-3p, hsa-miR-504-3p, hsa-miR-508-5p, hsa-miR-5088-3p, hsa-miR-5089-5p, hsa-miR-5090, hsa-miR-510-3p, hsa-miR-512-3p, hsa-miR-512-5p, hsa-miR-513a-3p, hsa-miR-513a-5p, hsa-miR-513c-3p, hsa-miR-513c-5p, hsa-miR-514b-5p, hsa-miR-516a-3p, hsa-miR-516b-3p, hsa-miR-5186, hsa-miR-5189-5p, hsa-miR-518a-5p, hsa-miR-5193, hsa-miR-5194, hsa-miR-5195-3p, hsa-miR-5196-3p,
hsa-miR-5196-5p, hsa-miR-519d-3p, hsa-miR-520a-3p, hsa-miR-520b-3p, hsa-miR-520c-3p, hsa-miR-520d-3p, hsa-miR-520e-3p, hsa-miR-520g-3p, hsa-miR-520h, hsa-miR-522-3p, hsa-miR-526b-3p, hsa-miR-527, hsa-miR-542-3p, hsa-miR-545-3p, hsa-miR-548aa, hsa-miR-548ag, hsa-miR-548ai, hsa-miR-548aj-5p, hsa-miR-548ap-3p, hsa-miR-548as-3p, hsa-miR-548at-3p, hsa-miR-548au-3p, hsa-miR-548av-3p, hsa-miR-548aw, hsa-miR-548ay-3p,
hsa-miR-548ba, hsa-miR-548c-3p, hsa-miR-548f-5p, hsa-miR-548g-5p, hsa-miR-548m, hsa-miR-548p, hsa-miR-548s, hsa-miR-548t-3p, hsa-miR-548v, hsa-miR-548x-5p, hsa-miR-558, hsa-miR-5580-5p, hsa-miR-5587-3p, hsa-miR-5588-3p, hsa-miR-5589-5p, hsa-miR-5680, hsa-miR-5682, hsa-miR-5683, hsa-miR-5690, hsa-miR-5691, hsa-miR-5692a, hsa-miR-5694, hsa-miR-5699-3p, hsa-miR-570-3p, hsa-miR-570-5p,
hsa-miR-5703, hsa-miR-574-5p, hsa-miR-5787, hsa-miR-580-3p, hsa-miR-587, hsa-miR-588, hsa-miR-589-5p, hsa-miR-593-3p, hsa-miR-599, hsa-miR-600, hsa-miR-605-5p, hsa-miR-607, hsa-miR-6072, hsa-miR-608, hsa-miR-6086, hsa-miR-611, hsa-miR-612, hsa-miR-6134, hsa-miR-616-5p, hsa-miR-619-5p, hsa-miR-620, hsa-miR-622, hsa-miR-626, hsa-miR-627-3p, hsa-miR-632,
hsa-miR-642a-5p, hsa-miR-647, hsa-miR-6499-3p, hsa-miR-650, hsa-miR-6501-3p, hsa-miR-6501-5p, hsa-miR-6504-3p, hsa-miR-6506-5p, hsa-miR-6507-5p, hsa-miR-6508-5p, hsa-miR-6509-5p, hsa-miR-651-5p, hsa-miR-6510-3p, hsa-miR-6510-5p, hsa-miR-6511a-5p, hsa-miR-6512-3p, hsa-miR-6515-3p, hsa-miR-6515-5p, hsa-miR-6516-5p, hsa-miR-658, hsa-miR-660-3p, hsa-miR-661, hsa-miR-663a, hsa-miR-664a-3p, hsa-miR-665,
hsa-miR-6718-5p, hsa-miR-6720-5p, hsa-miR-6721-5p, hsa-miR-6722-3p, hsa-miR-6728-3p, hsa-miR-6732-3p, hsa-miR-6734-3p, hsa-miR-6736-3p, hsa-miR-6736-5p, hsa-miR-6738-5p, hsa-miR-6741-3p, hsa-miR-6742-3p, hsa-miR-6743-3p, hsa-miR-6745, hsa-miR-6746-5p, hsa-miR-6749-5p, hsa-miR-6751-3p, hsa-miR-6751-5p, hsa-miR-6752-5p, hsa-miR-6753-5p, hsa-miR-6754-5p, hsa-miR-6756-3p, hsa-miR-6756-5p, hsa-miR-6758-5p, hsa-miR-6763-3p,
hsa-miR-6764-5p, hsa-miR-6766-5p, hsa-miR-6770-5p, hsa-miR-6771-3p, hsa-miR-6771-5p, hsa-miR-6775-5p, hsa-miR-6776-5p, hsa-miR-6778-3p, hsa-miR-6780a-3p, hsa-miR-6780b-3p, hsa-miR-6780b-5p, hsa-miR-6783-5p, hsa-miR-6784-5p, hsa-miR-6785-5p, hsa-miR-6787-3p, hsa-miR-6787-5p, hsa-miR-6794-3p, hsa-miR-6797-5p, hsa-miR-6799-3p, hsa-miR-6800-3p, hsa-miR-6803-5p, hsa-miR-6804-3p, hsa-miR-6805-3p, hsa-miR-6807-5p, hsa-miR-6808-5p,
hsa-miR-6809-3p, hsa-miR-6817-3p, hsa-miR-6818-3p, hsa-miR-6818-5p, hsa-miR-6823-3p, hsa-miR-6827-3p, hsa-miR-6832-3p, hsa-miR-6833-3p, hsa-miR-6834-3p, hsa-miR-6835-5p, hsa-miR-6837-5p, hsa-miR-6840-3p, hsa-miR-6842-3p, hsa-miR-6842-5p, hsa-miR-6844, hsa-miR-6845-3p, hsa-miR-6847-5p, hsa-miR-6849-3p, hsa-miR-6851-5p, hsa-miR-6854-5p, hsa-miR-6855-5p, hsa-miR-6856-5p, hsa-miR-6859-5p, hsa-miR-6860, hsa-miR-6864-3p,
hsa-miR-6866-3p, hsa-miR-6867-3p, hsa-miR-6867-5p, hsa-miR-6870-3p, hsa-miR-6871-3p, hsa-miR-6873-3p, hsa-miR-6876-3p, hsa-miR-6876-5p, hsa-miR-6880-5p, hsa-miR-6881-3p, hsa-miR-6883-5p, hsa-miR-6884-5p, hsa-miR-6885-3p, hsa-miR-6886-3p, hsa-miR-6887-3p, hsa-miR-6888-3p, hsa-miR-6888-5p, hsa-miR-6889-3p, hsa-miR-6890-3p, hsa-miR-6890-5p, hsa-miR-6891-3p, hsa-miR-6891-5p, hsa-miR-6892-3p, hsa-miR-6893-5p, hsa-miR-6895-3p,
hsa-miR-7106-3p, hsa-miR-7107-5p, hsa-miR-7110-3p, hsa-miR-7110-5p, hsa-miR-7111-3p, hsa-miR-7112-5p, hsa-miR-7113-3p, hsa-miR-7114-3p, hsa-miR-7151-3p, hsa-miR-7152-5p, hsa-miR-7153-5p, hsa-miR-7157-5p, hsa-miR-7160-5p, hsa-miR-7162-5p, hsa-miR-744-3p, hsa-miR-744-5p, hsa-miR-760, hsa-miR-765, hsa-miR-766-3p, hsa-miR-766-5p, hsa-miR-767-5p, hsa-miR-769-5p, hsa-miR-7703, hsa-miR-7704, hsa-miR-7845-5p,
hsa-miR-7847-3p, hsa-miR-7976, hsa-miR-7977, hsa-miR-8055, hsa-miR-8059, hsa-miR-8063, hsa-miR-8067, hsa-miR-8083, hsa-miR-8485, hsa-miR-873-3p, hsa-miR-873-5p, hsa-miR-874-3p, hsa-miR-877-3p, hsa-miR-921, hsa-miR-922, hsa-miR-92a-3p, hsa-miR-92b-3p, hsa-miR-93-3p, hsa-miR-93-5p, hsa-miR-938, hsa-miR-939-3p, hsa-miR-940, hsa-miR-942-5p, hsa-miR-9500, hsa-miR-98-5p,
hsa-miR-99b-5p
